GO term: cellular response to retinoic acid
Species: Homo sapiens
Database: Gene Ontology annotations
Description: Any process that results in a change in state or activity of a cell (in terms of movement, secretion, enzyme production, gene expression, etc.) as a result of a retinoic acid stimulus.
Identifier: GO:0071300
Synonyms: cellular response to vitamin A acid
Parent terms: is a response to retinoic acid; is a cellular response to lipid; is a cellular response to oxygen-containing compound
Aspect: biological process
Evidence codes: IBA biological aspect of ancestor; IDA direct assay; IEA electronic annotation; IEP expression pattern; IMP mutant phenotype; ISS sequence or structural similarity

Genes annotated directly (25):
- PTK2B (protein tyrosine kinase 2 beta): involved in, IMP PMID:17910947
- CREB1 (cAMP responsive element binding protein 1): involved in, ISS; IEA
- STRA8 (stimulated by retinoic acid 8): involved in, IEA; ISS
- WNT7B (Wnt family member 7B): involved in, IEP PMID:12239632; IEP PMID:12429992
- HTRA2 (HtrA serine peptidase 2): involved in, IDA PMID:17297443
- RARA (retinoic acid receptor alpha): involved in, IMP PMID:28122350
- TWF2 (twinfilin actin binding protein 2): involved in, IMP PMID:17910947
- BRINP3 (BMP/retinoic acid inducible neural specific 3): involved in, ISS; IBA; IEA
- EPHA3 (EPH receptor A3): involved in, IMP PMID:17910947
- ABL2 (ABL proto-oncogene 2, non-receptor tyrosine kinase): involved in, IMP PMID:17910947
- PTK6 (protein tyrosine kinase 6): involved in, IMP PMID:17910947
- ZNF35 (zinc finger protein 35): involved in, ISS PMID:20186958
- BRINP2 (BMP/retinoic acid inducible neural specific 2): involved in, IBA; IEA
- LTK (leukocyte receptor tyrosine kinase): involved in, IMP PMID:17910947
- TESC (tescalcin): involved in, IDA PMID:20060826
- RET (ret proto-oncogene): involved in, IMP PMID:17910947
- NDUFA13 (NADH:ubiquinone oxidoreductase subunit A13): involved in, IDA PMID:17297443
- LYN (LYN proto-oncogene, Src family tyrosine kinase): involved in, IMP PMID:17910947
- SNW1 (SNW domain containing 1): involved in, IDA PMID:19934264
- BRINP1 (BMP/retinoic acid inducible neural specific 1): involved in, IBA; IEA
- PTK7 (protein tyrosine kinase 7 (inactive)): involved in, IMP PMID:17910947
- GSK3B (glycogen synthase kinase 3 beta): involved in, IMP PMID:28122350
- ATM (ATM serine/threonine kinase): involved in, ISS; IEA
- AQP1 (aquaporin 1 (Colton blood group)): involved in, IDA PMID:12051745; IDA PMID:19424603
- SOX9 (SRY-box transcription factor 9): involved in, IEP PMID:12420222

Genes annotated directly: involved in, ISS (18):
- FZD10 (frizzled class receptor 10)
- FZD4 (frizzled class receptor 4)
- FZD7 (frizzled class receptor 7)
- MEIOSIN (meiosis initiator)
- PAX2 (paired box 2)
- RORB (RAR related orphan receptor B)
- TBX1 (T-box transcription factor 1)
- WNT10B (Wnt family member 10B)
- WNT11 (Wnt family member 11)
- WNT2 (Wnt family member 2)
- WNT3 (Wnt family member 3)
- WNT3A (Wnt family member 3A)
- WNT5A (Wnt family member 5A)
- WNT5B (Wnt family member 5B)
- WNT6 (Wnt family member 6)
- WNT8B (Wnt family member 8B)
- WNT9A (Wnt family member 9A)
- WNT9B (Wnt family member 9B)

Genes annotated directly: involved in, IEA (18):
ABCA1, ALDH1A2, ANKK1, COL1A1, CYP26B1, DRD2, FGFR2, HAND2, KLF4, LEP, MYB, OSR1, RXRB, SERPINF1, SLC6A4, SNRNP70, TAT, TNF
